# Synapse Assembly (GO:0007416)

Organism: Homo sapiens
Source: Enrichr library GO Biological Process 2026
Set type: genes annotated to a Gene Ontology biological process
Resource: http://www.geneontology.org/

Genes (93):
NLGN4Y PTPRD PCDHB3 GABRA1 WNT5A DVL1 PCDHB6 PCDHB16 GABRG2 CBLN4 PCDHB5 RAB29 SLITRK6 PLXNC1 LRRC4 AKAP5 EGFLAM PCDHB11 DRD2 PLXNB1 MAPT FZD5 DNER FZD1 NLGN4X
GABRB3 NLGN2 HAPLN4 VSIG10 NPAS4 GRID2 PCDHB4 ADGRL2 PCDHB13 DRD1 GABRG3 BDNF NLGN3 CLSTN3 GABRE DNM3 GABRA5 GABRA4 FLRT3 ADGRF1 PCDHB9 CDH2 PLXND1 SRGAP2 PLXNA4
PLXNB3 SHANK2 FGF13 WNT7A FARP1 WNT3A DAG1 NRXN2 KIRREL3 GRIA1 NRXN1 NLGN1 PCDHB14 GABRG1 DSCAM POU4F1 ADGRL3 GABRA3 PCDHB10 PLXNB2 PCDHB2 SRGAP2C LGI2 GABRA2 GPM6A
SDK1 DBNL PLXNA1 SPOCK2 ZDHHC2 RYK ACHE GABRB2 CDK5 GABRA6 NRCAM PLXNA3 CDH1 PLXNA2 SLITRK1 SDK2 SHANK3 PTEN
